# SORAFENIB

Organism: Homo sapiens
Source: Harmonizome dataset DGIdb Drug Targets 2026
Set type: drug
Association: protein-drug associations by data aggregation and curation
Measurement: association by data aggregation

Genes (100):
MAPK4, MAPK6, ADAMTS18, ARAF, WWOX, FGF3, ZHX2, TNNI3K, PTPN6, CDH13, FLT3, ARID1A, MAPK7, HMOX1, UGT1A9, RAF1, KIT, MAP2K6, BRAF, VEGFB, CBL, SLC15A2, RET, TSC2, KDR,
VEGFC, VEGFA, SLC22A1, TSC1, PDGFRB, SRPK1, MAPK13, CYP2C8, IDH2, PRKCE, DDR2, MAPK12, HIPK4, FLT4, DYRK3, MAPK11, NOS3, CDK8, CDK19, CTNNB1, HIPK2, MAPK9, CAMK2B, FLT1, MKNK2,
CYP2B6, EPHA2, NF1, ABCC2, IRAK1, MAPK10, MAP3K20, NRAS, MAPK3, VHL, PDGFRA, FGFR1, NR1I2, MINK1, LIMK1, MAPK8, SLK, TAOK1, MAP4K5, MAPK14, PLK4, ABCG2, FGFR3, SLCO1B1, RPS6KB1,
BLK, LYN, AXL, PTEN, TNF, JAK3, NTRK3, NTRK2, PIK3CA, HIF1A, MAP2K1, AURKA, AURKB, CSF1R, MAPK1, EGFR, NTRK1, ABL1, ABCB1, KRAS, YES1, CYP2C9, TP53, CYP3A4, GMNN

Link: https://dgidb.org/results?searchType=drug&searchTerms=SORAFENIB
